GO term: negative regulation of cellular response to hepatocyte growth factor stimulus
Species: Canis lupus familiaris
Database: Gene Ontology annotations
Description: Any process that stops, prevents or reduces the frequency, rate or extent of cellular response to hepatocyte growth factor stimulus.
Identifier: GO:2001113
Synonyms: negative regulation of cellular response to HGF stimulus
Parent terms: is a negative regulation of cellular response to growth factor stimulus; is a regulation of cellular response to hepatocyte growth factor stimulus
Regulates: negatively regulates cellular response to hepatocyte growth factor stimulus
Aspect: biological process
Evidence codes: IEA electronic annotation

Genes annotated directly (1):
- ADAMTS12 (ADAM metallopeptidase with thrombospondin type 1 motif 12): involved in, IEA
